# PMC10352658-Table 4.pdf-5-NFYA NFYA

Organism: Homo sapiens
Source: Enrichr library Rummagene transcription factors
Set type: gene sets mined from supplementary tables of open-access papers
Resource: https://rummagene.com/

Genes (72):
ACBD7, ACHE, ACLY, ACSF2, ACSL1, ACSL6, AKR1D1, ANGPTL4, BAAT, CBR4, CGB1, CGB2, CGB3, CGB5, CGB7, CGB8, CPNE7, CSNK1G2, CYP2C18, CYP2C19, CYP2C9, CYP3A43, CYP3A5, CYP4F3, DBI,
DGKA, DPEP1, DPEP3, ESRRA, FDXR, GDE1, GDPD1, GGPS1, GPAT2, GPX7, HACD2, HADHB, HSD17B3, HSD17B4, IRS2, JAK2, LCAT, LHB, MAOA, MTMR2, NCAPH2, NCOA6, NCOR1, NUDT19, OXCT2,
PHYH, PISD, PLA2G4F, RORA, SEC24B, SEC24D, SGMS2, SGPP1, SIN3B, SQLE, TIPE1, TNFRSF1A, TPTE, TPTE2, TSPOAP1, UGT2B10, UGT2B11, UGT2B15, UGT2B17, UGT2B28, UGT2B4, UGT2B7

Study: PMC10352658
